HP_GENERALIZED_LIPODYSTROPHY
Homo sapiens, MSigDB 2026.2.Hs, Human Phenotype Ontology

Generalized lipodystrophy. Generalized degenerative changes of the fat tissue. [https://orcid.org/0000-0002-0736-9199]

Exact source: HP:0009064

Members (10):
- BSCL2 (BSCL2 lipid droplet biogenesis associated, seipin)
- BUD13 (BUD13 spliceosome associated protein)
- CAV1 (caveolin 1)
- FBN1 (fibrillin 1)
- KCNJ6 (potassium inwardly rectifying channel subfamily J member 6)
- LMNA (lamin A/C)
- MTX2 (metaxin 2)
- PSMG2 (proteasome assembly chaperone 2)
- SUPT7L (SPT7 like, STAGA complex subunit gamma)
- ZMPSTE24 (zinc metallopeptidase STE24)
